microRNA set: calcium ion transmembrane transport via low voltage-gated calcium channel (GO:0090676)
Species: Mus musculus
Database: miEAA, GO Annotations indirect mature

microRNAs (3):
- mmu-miR-15a-5p
- mmu-miR-16-5p
- mmu-miR-27a-3p
